Organism: Homo sapiens
Source: Harmonizome dataset COSMIC Cell Line Gene Mutation Profiles
Set type: cell line
Association: gene-cell line associations by mutation of gene in cell line
Measurement: gene mutation by data aggregation

Genes (522):
NSUN2, SIGLEC10, TDRD12, OR2T10, GALNT2, MYBPC2, ZFP57, ZNF558, SPAG17, FOXN4, TNN, LILRB3, ATP6V1A, OR6N1, ZFC3H1, SPRY2, CSRP3, NAMPT, ZNF568, SLC45A3, DNAH11, RYR2, MASP1, SYT17, KHDC1,
WSCD2, LNPK, GPR141, ZNF527, CDH10, KANSL1, MINPP1, MEOX1, DNAH8, LRRC66, HMCN1, DCTN1, NYAP2, OR6B3, KRT17P1, ABT1, DNAH5, IBTK, RIMBP2, ZFHX3, BIRC6, HS3ST3A1, CREBBP, GRM5, KRT23,
PPP1R16A, CFHR5, STON1-GTF2A1L, POGLUT3, UNC79, PEA15, KIAA1671, TOR1A, KANK1, RB1, GABRA2, VCX, MLF2, SERPINB4, PI4KA, SMARCC1, MRPS30, CPD, RAMP3, EDIL3, AXL, TTC21B, RCVRN, DPP3, ITPRID1,
COL22A1, ALPK2, WDR27, PTGFR, SIGLEC6, NPC1, LCA10, ALDH1L1, HCRTR1, PPP2R1B, IL1RAPL1, ATP5F1B, UGGT2, LARS2, NDST4, INSR, NOTCH3, MSH4, OR2T1, MUC16, ZNF208, EPB41L3, FAM167A, HOOK2, PI4KB,
RTL1, OIT3, SP140, ZNF415, SNX6, DMKN, DNAJB12, KLHDC8A, GALT, RGS11, LTBP1, FOLH1B, MIB1, PCDHB6, EML6, FBXL12, INA, QPRT, THNSL2, CMYA5, HDC, QTRT2, KLHL18, ADGRD1, NADSYN1,
AGMO, CLDN22, AFM, TRIM7, ROM1, P3H2, GABRB1, TRA2A, TPSD1, PRDM9, RSKR, GEMIN4, POM121, ADD3, CRIPAK, ADAMTS10, WFDC8, BPIFC, ZNF493, IPO13, ENPP2, DPY19L1, NCAN, GPKOW, TNFRSF1B,
SUZ12, STK31, ACTL9, PLEKHS1, ABRA, PCDHGB3, PIEZO1, ETAA1, ITGAD, TNPO3, DNER, SLC25A15, SLC2A9, ACTA1, CD300C, FBXL6, OR6F1, NUCB1, LAMA4, GOLGA3, VCX3B, NETO1, PRSS16, DUSP10, KRT73,
ZNF99, PROC, CACNA1C, ZNF217, PADI4, SLIT3, SNAPC5, FBP2, RET, MEI1, MYT1, ADGRG6, XIRP2, POC1A, GLB1L3, EEF1B2, CD86, TMC2, H19, ACAD10, GSDMC, SPATA31F1, GLRA2, DENND2C, CHRM3,
LAMB1, SORBS3, GZMB, SPR, KAT2B, PAXIP1, ZRSR2P1, CCDC158, ABCB1, RIPK4, MUC4, OR5V1, OR5D18, C8G, PDE4D, LRP2, MAP3K10, NID1, IQSEC3, URGCP, UBR5, NBEAL2, LILRB5, FLNC, TP53,
SLC24A4, CLCN1, SGCB, FRMPD1, IFI16, TBC1D4, FYN, ZNF785, SEPTIN12, FBN1, KIF17, GDF3, OR4K15, GPRC5A, SP100, GRIK3, HIPK2, RBM38, NUDCD1, RAD54L, TAF1, MAGEB5, CDH8, CLIC5, GPR52,
WDR25, CASP5, HEPHL1, HECW1, GPR149, NTHL1, PTPRD, CCDC8, BAZ1B, GLDC, PNPLA6, SLC75A1, ASTN1, KCNB1, CYP4B1, EIF3D, NLRP8, NIPBL, COL3A1, TBX20, ARPC1A, PSPC1, NCDN, PHYHD1, CEP44,
SH3TC1, SLC17A2, SAMHD1, MYOCD, NUP93, TPTE, POLQ, PCDH9, PM20D2, INPP5F, ME1, NAMPTP1, ALDH1A2, CDADC1, RGS3, DUXA, SPATA6L, SLC9C2, CADPS2, SLCO1A2, GPR146, CLEC6A, MYCBP2, PON2, MYSM1,
COL24A1, ANKRD30B, CLIP2, NANOG, ISM2, IGFN1, SYT14, PKMYT1, NMBR, TM7SF2, FASLG, VOPP1, ZDBF2, RGMA, CLASP1, KRABD5, KIFAP3, CROCC, SLC5A4, HNRNPM, SPATA31D4, LAIR1, MCOLN3, WIZ, ZP4,
ZNF92, RPS3, SUSD4, PER2, TNXB, MAGI2, NEDD4L, ZBTB5, NRG3, OR6K6, ZSCAN25, CDCA7, SMO, LRP6, PCSK4, GABRG1, ARHGAP45, TTN, SLC52A1, PAK4, SYNE2, HDHD5, TTC23, OR6M1, NIPA2,
NDUFA12, ATP10D, SZT2, BMP15, FAM135B, FEZF1, KHDC1L, PRIM2, ADGB, PIK3CG, IL12RB1, ERCC3, COL5A2, BOC, ADRA2B, SLC33A2, CNGB1, ARID4B, PCDH15, RYR1, SPATA31A6, SLC39A11, USP25, CPNE1, TMEM98,
LDLRAD3, DCDC1, ZNF583, PSKH2, ASZ1, SPATA31D1, FMO1, ROBO4, GIMAP1, ZNF525, ANGPTL3, CFAP44, RNF43, MEPE, PTPN2, POLB, DDX12P, LOXHD1, TSSK2, DNASE1, FES, FOXA3, CENPI, MTFP1, HEATR1,
UNC45B, EPB41L5, NAGPA, SPTA1, CRKL, MYH13, CMBL, OR5AP2, STON1, EGF, TAF2, ITSN1, PCNX3, SYTL2, HSD3B2, GINS2, EP400, SIPA1L2, ANGPTL7, HLTF, BGLAP, PPL, RPL10A, NRF1, WDR17,
DSP, SMC6, DSC1, ADAM11, ZSCAN5C, FAM221B, EMB, ABCA13, ATN1, TMEM63B, ADGRB2, DAAM2, PAX9, SLC2A5, SHARPIN, LRCH2, PCDHB4, CWC22, CAMTA1, STK32B, EML3, DNAJC6, SPTBN4, ASPM, IL38,
ZBTB18, SLC35F2, INO80D, ZNF623, ZNF768, SMC2, CSNK2B, OR10Z1, COBLL1, NWD1, CHD4, ANKRD36, DLD, TNS1, AQP12B, CSMD3, KALRN, DDX60, SECTM1, MARCO, ZNF266, DUSP15, PTCD2, SCN4A, EXOC1,
HHIPL2, BMP10, DCTD, CXCL14, MAGEE1, CEP83, DSC3, COL12A1, EDN2, MEGF8, ARHGEF17, CHRND, PAX1, IGHV1OR21-1, YIPF7, SUSD2, ADCY8, APBB2, PALM, SIGLEC14, COL1A2, TRPV5, ULK4, PPP1R12B, KLHL1,
KLK6, PRELP, KLHL32, KRT71, WDFY4, MAP2K3, PTGS2, FLG2, EPSTI1, DICER1, SLC17A8, OPTC, TSPO2, GDF2, TFF3, PITRM1, LHFPL7, GPATCH3, MRPL45, SDK2, ADAMTS16, PIK3CB

Gene set: HCC-33
cell line derived from lung (Cancer Cell Line Encyclopedia)
